Organism: Xenopus tropicalis
Source: Alliance of Genome Resources disease annotations
Evidence codes: IEA electronic annotation

Associated genes (2):
- proc (protein C, inactivator of coagulation factors Va and VIIIa): implicated via orthology, IEA based on PROC (Hsa)
- serpinf1 (serpin peptidase inhibitor, clade F (alpha-2 antiplasmin, pigment epithelium derived factor), member 1): marker via orthology, IEA based on Serpinf1 (Rno)

Disease: central retinal vein occlusion
An obstruction occurring within the central retinal vein, which is the sole venous drainage source of the retina.
Identifier: DOID:2450
Synonyms: central retinal vein thrombosis; CRVO; CRVT
Parent terms: is a retinal vein occlusion
